GO term: THO complex part of transcription export complex
Species: Drosophila melanogaster
Database: Gene Ontology annotations
Description: The THO complex when it is part of the TREX (TRanscription EXport) complex that is involved in coupling transcription to export of mRNAs to the cytoplasm. In S. cerevisiae, it is composed of four subunits: Hpr1, Tho2, Thp1, and Mft1, while the human complex is composed of 7 subunits.
Identifier: GO:0000445
Synonyms: THO complex part of TREX complex
Parent terms: is a THO complex; part of transcription export complex
Aspect: cellular component
Evidence codes: IBA biological aspect of ancestor; IEA electronic annotation

Genes annotated directly (1):
- thoc7 (thoc7): part of, IEA; IBA

Genes annotated directly: part of, IBA (4):
Hpr1, tex, tho2, thoc5
